Organism: Drosophila melanogaster
Source: Alliance of Genome Resources curated wild-type expression

Genes expressed here (3):
- dpp (decapentaplegic): (third instar larval stage, RNA in situ) PMID:17045257
- mir-ban (bantam): (third instar larval stage, in situ reporter) PMID:21483663
- ptc (patched): (third instar larval stage, immunohistochemistry) PMID:17045257

Structure: anterior-posterior compartment boundary of the haltere disc
A compartment boundary that divides the haltere disc into anterior and posterior compartments.
Identifier: FBbt:00111528
Parent terms: is a anterior-posterior compartment boundary of imaginal disc; part of haltere disc
